Organism: Mus musculus
Source: Mouse Genome Informatics, Mammalian Phenotype annotations of single-gene genotypes

Genes whose perturbation gives this phenotype (112):
- Ift27 (intraflagellar transport 27): Ift27<tm1b(EUCOMM)Hmgu>/Ift27<tm1b(EUCOMM)Hmgu> PMID:25446516
- Cyp51 (cytochrome P450, family 51): Cyp51<tm1.1Bfro>/Cyp51<tm1.1Bfro> PMID:21705796
- Plxnd1 (plexin D1): Plxnd1<b2b3150Clo>/Plxnd1<b2b3150Clo>
- b2b2140Clo: b2b2140Clo/b2b2140Clo
- b2b508.2Clo: b2b508.2Clo/b2b508.2Clo
- Tgds (TDP-glucose 4,6-dehydratase): Tgds<bub>/Tgds<bub> PMID:29208648
- Sufu (SUFU negative regulator of hedgehog signaling): Sufu<b2b273Clo>/Sufu<b2b273Clo>
- Trps1 (transcriptional repressor GATA binding 1): Trps1<tm1.1Shiv>/Trps1<tm1.1Shiv> PMID:12446778
- Robo1 (roundabout guidance receptor 1): Robo1<b2b872Clo>/Robo1<b2b872Clo> PMID:28592524
- Tbx1 (T-box 1): Tbx1<tm1Pa>/Tbx1<tm1Pa> PMID:11242110
- Atmin (ATM interactor): Atmin<gpg6>/Atmin<gpg6> PMID:19235720
- b2b1594Clo: b2b1594Clo/b2b1594Clo
- Tmem216 (transmembrane protein 216): Tmem216<em1Cya>/Tmem216<em1Cya> PMID:38261656
- b2b1879Clo: b2b1879Clo/b2b1879Clo
- b2b383Clo: b2b383Clo/b2b383Clo
- Ccdc39 (coiled-coil domain containing 39): Ccdc39<b2b1735Clo>/Ccdc39<b2b1735Clo>
- Dhrs3 (dehydrogenase/reductase 3): Dhrs3<tm1Lex>/Dhrs3<tm1Lex> PMID:24005908
- Qsox1 (quiescin Q6 sulfhydryl oxidase 1): Qsox1<b2b2673Clo>/Qsox1<b2b2673Clo>
- Lrp2 (low density lipoprotein receptor-related protein 2): Lrp2<b2b2671Clo>/Lrp2<b2b2671Clo>
- Dnah5 (dynein, axonemal, heavy chain 5): Dnah5<b2b2395Clo>/Dnah5<b2b2395Clo>
- Dctn5 (dynactin 5): Dctn5<b2b315Clo>/Dctn5<b2b315Clo>
- Fbn2 (fibrillin 2): Fbn2<timon>/Fbn2<timon> PMID:29208648
- Ptk7 (PTK7 protein tyrosine kinase 7): Ptk7<b2b2445Clo>/Ptk7<b2b2445Clo>
- b2b2815Clo: b2b2815Clo/b2b2815Clo
- b2b2110Clo: b2b2110Clo/b2b2110Clo
- Dlx5 (distal-less homeobox 5): Dlx5<tm1Jlr>/Dlx5<tm1Jlr> PMID:10433912
- Pkd1 (polycystin 1, transient receptor potential channel interacting): Pkd1<b2b1585Clo>/Pkd1<b2b1585Clo>
- Ednra (endothelin receptor type A): Ednra<m1Mhda>/Ednra<+> PMID:27671791; Ednra<m1Mhda>/Ednra<m1Mhda> PMID:27671791
- Dock1 (dedicator of cytokinesis 1): Dock1<b2b3190Clo>/Dock1<b2b3190Clo>
- Myh10 (myosin, heavy polypeptide 10, non-muscle): Myh10<b2b2437Clo>/Myh10<b2b2437Clo>
- b2b508Clo: b2b508Clo/b2b508Clo
- Prdm16 (PR domain containing 16): Prdm16<csp1>/Prdm16<csp1> PMID:20007998
- b2b3077Clo: b2b3077Clo/b2b3077Clo
- gpg2: gpg2/gpg2 PMID:19235720
- b2b1941Clo: b2b1941Clo/b2b1941Clo
- Mmp21 (matrix metallopeptidase 21): Mmp21<b2b2458Clo>/Mmp21<b2b2458Clo>
- b2b2012Clo: b2b2012Clo/b2b2012Clo
- Kat6a (K(lysine) acetyltransferase 6A): Kat6a<tm1Avo>/Kat6a<tm1Avo> PMID:22921202
- b2b2187Clo: b2b2187Clo/b2b2187Clo
- b2b2153Clo: b2b2153Clo/b2b2153Clo
- Satb2 (special AT-rich sequence binding protein 2): Satb2<tm1(cre)Vit>/Satb2<tm1(cre)Vit> PMID:16960803; Satb2<tm1Rug>/Satb2<tm1Rug> PMID:16751105
- b2b3077.2Clo: b2b3077.2Clo/b2b3077.2Clo
- Pdgfrb (platelet derived growth factor receptor, beta polypeptide): Pdgfrb<b2b2903Clo>/Pdgfrb<b2b2903Clo>
- b2b2187.2Clo: b2b2187.2Clo/b2b2187.2Clo
- b2b2110.2Clo: b2b2110.2Clo/b2b2110.2Clo
- b2b827Clo: b2b827Clo/b2b827Clo
- b2b370.1Clo: b2b370.1Clo/b2b370.1Clo
- Sh3pxd2b (SH3 and PX domains 2B): Sh3pxd2b<Gt(GST_1527_E5)Lex>/Sh3pxd2b<Gt(GST_1527_E5)Lex> PMID:20137777
- Kif15 (kinesin family member 15): b2b1117.1Clo/b2b1117.1Clo
- Otulin (OTU deubiquitinase with linear linkage specificity): Otulin<m3Sapc>/Otulin<m3Sapc> PMID:16354937
- Trp53bp2 (transformation related protein 53 binding protein 2): Trp53bp2<tm1Xlu>/Trp53bp2<tm1Xlu> PMID:27447114
- b2b2012.2Clo: b2b2012.2Clo/b2b2012.2Clo
- gpg1: gpg1/gpg1 PMID:19235720
- gpg5: gpg5/gpg5 PMID:19235720
- Six1 (sine oculis-related homeobox 1): Six1<tm1Kwk>/Six1<tm1Kwk> PMID:14695375; Six1<tm1Mair>/Six1<tm1Mair> PMID:21364285
- b2b1963Clo: b2b1963Clo/b2b1963Clo
- Cyp2c23 (cytochrome P450, family 2, subfamily c, polypeptide 23): b2b386Clo/b2b386Clo
- Wnt5a (WNT family member 5A): Wnt5a<b2b3077.1Clo>/Wnt5a<b2b3077.1Clo>
- b2b370Clo: b2b370Clo/b2b370Clo
- Lmna (lamin A): Lmna<tm2Stw>/Lmna<tm2Stw> PMID:12748643; Lmna<tm1Lgf>/Lmna<+> PMID:16862216; Lmna<tm1Lgf>/Lmna<tm1Lgf> PMID:16862216
- b2b1596Clo: b2b1596Clo/b2b1596Clo
- b2b1723Clo: b2b1723Clo/b2b1723Clo
- gpg3: gpg3/gpg3 PMID:19235720
- Cacna1s (calcium channel, voltage-dependent, L type, alpha 1S subunit): Cacna1s<mdg>/Cacna1s<mdg> PMID:14300095
- Pgap1 (post-GPI attachment to proteins 1): Pgap1<oto>/Pgap1<oto> PMID:10529425
- Cplane2 (ciliogenesis and planar polarity effector 2): Cplane2<b2b2827Clo>/Cplane2<b2b2827Clo>; Cplane2<b2b2804Clo>/Cplane2<b2b2804Clo>
- b2b2736.2Clo: b2b2736.2Clo/b2b2736.2Clo
- Zfp366 (zinc finger protein 366): Zfp366<b2b2834Clo>/Zfp366<b2b2834Clo>
- Pitx1 (paired-like homeodomain transcription factor 1): Pitx1<tm1Jdr>/Pitx1<tm1Jdr> PMID:10101115
- b2b2739Clo: b2b2739Clo/b2b2739Clo
- Cep290 (centrosomal protein 290): Cep290<b2b1454Clo>/Cep290<b2b1454Clo>
- Dync2h1 (dynein cytoplasmic 2 heavy chain 1): Dync2h1<b2b414Clo>/Dync2h1<b2b414Clo>
- b2b2012.1Clo: b2b2012.1Clo/b2b2012.1Clo
- b2b2362Clo: b2b2362Clo/b2b2362Clo
- Fbln1 (fibulin 1): Fbln1<Gt(XST011)Byg>/Fbln1<Gt(XST011)Byg> PMID:18538758
- Atr (ataxia telangiectasia and Rad3 related): Atr<tm1Ofc>/Atr<tm1Ofc> PMID:19620979
- Cyp26b1 (cytochrome P450, family 26, subfamily b, polypeptide 1): Cyp26b1<tm1Hmd>/Cyp26b1<tm1Hmd> PMID:15030763
- Itgb1 (integrin beta 1 (fibronectin receptor beta)): Itgb1<tm2Son>/Itgb1<tm2Son> PMID:9553049
- Nabp2 (nucleic acid binding protein 2): Nabp2<tm1.2Kkha>/Nabp2<tm1.2Kkha> PMID:23408915
- Fras1 (Fraser extracellular matrix complex subunit 1): Fras1<b2b3323Clo>/Fras1<b2b3323Clo>
- Cplane1 (ciliogenesis and planar polarity effector 1): Cplane1<b2b012Clo>/Cplane1<b2b012Clo> PMID:25877302
- Gata3 (GATA binding protein 3): Gata3<tm1Gsv>/Gata3<tm1Gsv> PMID:34383890
- b2b635Clo: b2b635Clo/b2b635Clo
- Zic5 (zinc finger protein of the cerebellum 5): Zic5<tm1Sia>/Zic5<tm1Sia> PMID:15736266
- Trappc10 (trafficking protein particle complex 10): Trappc10<b2b2613Clo>/Trappc10<b2b2613Clo>
- Ptcra (pre T cell antigen receptor alpha): pta/pta PMID:15548583
- b2b2696.2Clo: b2b2696.2Clo/b2b2696.2Clo
- Zmpste24 (zinc metallopeptidase, STE24): Zmpste24<tm1Sgy>/Zmpste24<tm1Sgy> PMID:12235369
- Megf8 (multiple EGF-like-domains 8): Megf8<b2b288Clo>/Megf8<b2b288Clo>; Megf8<b2b1702.2Clo>/Megf8<b2b1702.2Clo>; b2b1702Clo/b2b1702Clo
- Dnai1 (dynein axonemal intermediate chain 1): Dnai1<b2b1526Clo>/Dnai1<b2b1526Clo>
- Slc27a4 (solute carrier family 27 (fatty acid transporter), member 4): Slc27a4<pskn>/Slc27a4<pskn> PMID:23226340
- b2b2153.1Clo: b2b2153.1Clo/b2b2153.1Clo
- b2b2362.2Clo: b2b2362.2Clo/b2b2362.2Clo
- Mks1 (MKS transition zone complex subunit 1): Mks1<tm1a(EUCOMM)Wtsi>/Mks1<tm1a(EUCOMM)Wtsi> PMID:23454480
- Prickle1 (prickle planar cell polarity protein 1): Prickle1<b2b019Clo>/Prickle1<b2b019Clo>
- b2b2736Clo: b2b2736Clo/b2b2736Clo
- Sox9 (SRY (sex determining region Y)-box 9): Sox9<tm1Crm>/Sox9<+> PMID:11371614
- Otx2 (orthodenticle homeobox 2): Otx2<tm1Sia>/Otx2<+> PMID:7590242
- Dvl3 (dishevelled segment polarity protein 3): Dvl3<b2b2866Clo>/Dvl3<b2b2866Clo>
- Ift25 (intraflagellar transport 25): Ift25<tm1a(EUCOMM)Wtsi>/Ift25<tm1a(EUCOMM)Wtsi> PMID:22595669; Ift25<tm1b(EUCOMM)Wtsi>/Ift25<tm1b(EUCOMM)Wtsi> PMID:22595669
- Dph1 (diphthamide biosynthesis 1): Dph1<tm2Bhr>/Dph1<tm2Bhr> PMID:24895408
- gpg4: gpg4/gpg4 PMID:19235720
- Sc5d (sterol-C5-desaturase): Sc5d<tm1Fdp>/Sc5d<tm1Fdp> PMID:12812989; Sc5d<b2b3462Clo>/Sc5d<b2b3462Clo>
- srn (siren): srn/srn PMID:5418338
- b2b2153.2Clo: b2b2153.2Clo/b2b2153.2Clo
- b2b386.2Clo: b2b386.2Clo/b2b386.2Clo
- b2b1117Clo: b2b1117Clo/b2b1117Clo
- Pigv (phosphatidylinositol glycan anchor biosynthesis, class V): Pigv<b2b2859Clo>/Pigv<b2b2859Clo>
- Dnah11 (dynein, axonemal, heavy chain 11): Dnah11<b2b1279Clo>/Dnah11<b2b1279Clo>
- Ap2b1 (adaptor-related protein complex 2, beta 1 subunit): Ap2b1<b2b2321Clo>/Ap2b1<b2b2321Clo>
- Smarca4 (SWI/SNF related, matrix associated, actin dependent regulator of chromatin, subfamily a, member 4): Smarca4<b2b508.1Clo>/Smarca4<b2b508.1Clo>
- Drc1 (dynein regulatory complex subunit 1): Drc1<b2b1654Clo>/Drc1<b2b1654Clo>

Phenotype: micrognathia
abnormally reduced size of the jaws, especially of the mandible
Identifier: MP:0002639
Synonyms: decreased jaw size; micrognathism
Parent terms: is a abnormal jaw morphology
